microRNA: hsa-miR-4498
Species: Homo sapiens
Database: DIANA-TarBase v9

Targets supported by HITS-CLIP (4):
- KPNA6 (karyopherin subunit alpha 6)
- PKM (pyruvate kinase M1/2)
- SUPT16H (SPT16 homolog, facilitates chromatin remodeling subunit)
- XPO7 (exportin 7)
